# negative regulation of proteasomal ubiquitin-dependent protein catabolic process

Organism: Sus scrofa
Source: Gene Ontology annotations
Aspect: biological process
Evidence codes: IBA biological aspect of ancestor; IEA electronic annotation; ISS sequence or structural similarity

Any process that stops, prevents, or reduces the frequency, rate or extent of the breakdown of a protein or peptide by hydrolysis of its peptide bonds, initiated by the covalent attachment of ubiquitin, and mediated by the proteasome.

Genes annotated directly (6):
- BAG6 (BAG cochaperone 6): involved in, IEA; ISS
- KLHL40 (kelch like family member 40): involved in, IBA
- N4BP1 (NEDD4 binding protein 1): involved in, IBA; IEA
- RPL11 (ribosomal protein L11): involved in, ISS
- TRIM39 (tripartite motif containing 39): involved in, IBA; IEA
- UBXN1 (UBX domain protein 1): involved in, IBA

Genes annotated directly: involved in, IEA (20):
NOP53, UCHL5, STK33, DDRGK1, MAP1A, USP9X, OGT, HFE, PHF20L1, USP5, TAF9, CAMLG, CCAR2, CBX4, GIPC1, USP7, EIF3H, USP38, TLK2, WAC

Further genes annotated to more specific terms (3):
- FBXO32 (F-box protein 32)
- KAT2A (lysine acetyltransferase 2A)
- STYX (serine/threonine/tyrosine interacting protein)

Identifier: GO:0032435
Synonyms: down regulation of proteasomal ubiquitin-dependent protein catabolic process; down-regulation of proteasomal ubiquitin-dependent protein catabolic process; downregulation of proteasomal ubiquitin-dependent protein catabolic process
Parent terms: is a regulation of proteasomal ubiquitin-dependent protein catabolic process; is a negative regulation of proteasomal protein catabolic process; is a negative regulation of ubiquitin-dependent protein catabolic process
Regulates: negatively regulates proteasome-mediated ubiquitin-dependent protein catabolic process
Child terms with annotated genes: negative regulation of SCF-dependent proteasomal ubiquitin-dependent catabolic process (3)
